Organism: Macaca mulatta
Source: Gene Ontology annotations
Aspect: biological process
Evidence codes: IBA biological aspect of ancestor; IEA electronic annotation; ISS sequence or structural similarity

Genes annotated directly (2):
- CD34 (CD34 molecule): involved in, IEA; ISS
- VSIG4 (V-set and immunoglobulin domain containing 4): involved in, IBA; IEA

Genes annotated directly: involved in, IEA (15):
ZFP36 GPR174 HAVCR2 TBX21 NAV3 KAT5 PTPRC TNFAIP3 HOMER2 LAPTM5 PRNP HOMER3 NR1H4 FOXP3 HDAC7

GO term: negative regulation of interleukin-2 production
Any process that stops, prevents, or reduces the frequency, rate, or extent of interleukin-2 production.
Identifier: GO:0032703
Synonyms: down regulation of interleukin-2 production; down-regulation of interleukin-2 production; downregulation of interleukin-2 production; negative regulation of IL-2 production
Parent terms: is a negative regulation of cytokine production; is a regulation of interleukin-2 production
Regulates: negatively regulates interleukin-2 production
